Organism: Homo sapiens
Source: miEAA, Published Diseases mature

microRNAs (99):
- hsa-miR-188-3p
- hsa-miR-452-3p
- hsa-miR-489-3p
- hsa-miR-103a-3p
- hsa-miR-139-5p
- hsa-miR-627-5p
- hsa-miR-558
- hsa-miR-146b-3p
- hsa-miR-491-3p
- hsa-miR-636
- hsa-miR-200b-3p
- hsa-miR-633
- hsa-miR-214-3p
- hsa-miR-320a-3p
- hsa-miR-326
- hsa-miR-222-3p
- hsa-miR-330-3p
- hsa-miR-20a-5p
- hsa-miR-1276
- hsa-miR-362-5p
- hsa-miR-141-3p
- hsa-miR-380-5p
- hsa-miR-874-3p
- hsa-miR-548a-3p
- hsa-miR-217-5p
- hsa-miR-24-1-5p
- hsa-miR-454-3p
- hsa-miR-650
- hsa-miR-205-5p
- hsa-miR-621
- hsa-miR-32-5p
- hsa-miR-554
- hsa-miR-455-3p
- hsa-miR-646
- hsa-miR-92a-3p
- hsa-miR-767-5p
- hsa-miR-606
- hsa-miR-515-5p
- hsa-miR-564
- hsa-miR-374a-5p
- hsa-miR-20b-5p
- hsa-let-7g-3p
- hsa-miR-1233-3p
- hsa-miR-497-3p
- hsa-miR-548o-3p
- hsa-miR-24-2-5p
- hsa-miR-106a-5p
- hsa-miR-509-5p
- hsa-miR-410-3p
- hsa-miR-548p
- hsa-miR-34a-3p
- hsa-miR-499a-3p
- hsa-miR-193a-3p
- hsa-miR-492
- hsa-miR-571
- hsa-miR-663b
- hsa-miR-1912-3p
- hsa-miR-1183
- hsa-miR-182-3p
- hsa-miR-1295a
- hsa-miR-518b
- hsa-miR-216b-5p
- hsa-miR-1537-3p
- hsa-miR-1247-5p
- hsa-miR-129-2-3p
- hsa-miR-136-5p
- hsa-miR-548d-3p
- hsa-miR-145-3p
- hsa-miR-597-5p
- hsa-miR-374b-5p
- hsa-miR-1226-5p
- hsa-miR-623
- hsa-miR-634
- hsa-miR-144-3p
- hsa-miR-323a-3p
- hsa-miR-508-5p
- hsa-miR-612
- hsa-miR-654-5p
- hsa-let-7a-5p
- hsa-miR-188-5p
- hsa-miR-218-1-3p
- hsa-miR-384
- hsa-miR-596
- hsa-miR-374a-3p
- hsa-miR-1228-3p
- hsa-miR-345-5p
- hsa-miR-1301-3p
- hsa-miR-144-5p
- hsa-miR-497-5p
- hsa-miR-934
- hsa-miR-1291
- hsa-miR-216a-5p
- hsa-miR-631
- hsa-miR-593-5p
- hsa-miR-200a-5p
- hsa-miR-107
- hsa-miR-1470
- hsa-miR-1181
- hsa-miR-17-5p

microRNA set: COPD downregulated
